Relations of Homo sapiens IFT70B in curated interaction databases, through Pathway Commons

IFT70B interacts with ABTB2 (BioGRID) [PMID 33961781]; ANAPC1 (BioGRID) [PMID 33961781]; ANKRD55 (IntAct/BioGRID) [PMID 26186194, 28514442, 33961781]; ATP5ME (IntAct/BioGRID) [PMID 27173435]; B9D2 (IntAct) [PMID 21602787]; CISD1 (IntAct/BioGRID) [PMID 27173435]; CLTCL1 (IntAct/BioGRID) [PMID 28514442, 33961781]; CLUAP1 (IntAct/BioGRID) [PMID 27173435, 28514442, 29615496, 33961781]; EI24 (IntAct/BioGRID) [PMID 27173435]; FAM83D (BioGRID) [PMID 33961781]; HACD2 (IntAct/BioGRID) [PMID 27173435]; HAUS5 (BioGRID) [PMID 33961781]; HELZ (BioGRID) [PMID 33961781]; HSPA2 (IntAct/BioGRID) [PMID 28514442]; HSPA6 (IntAct/BioGRID) [PMID 28514442]; HSPA8 (IntAct/BioGRID) [PMID 28514442, 33961781]; IFT172 (IntAct/BioGRID) [PMID 27173435, 28514442, 33961781]; IFT20 (IntAct/BioGRID) [PMID 27173435, 28514442, 33961781]; IFT22 (IntAct/BioGRID) [PMID 27173435, 28514442, 33961781]; IFT25 (IntAct/BioGRID) [PMID 27173435]; IFT27 (IntAct/BioGRID) [PMID 27173435, 33961781]; IFT46 (IntAct/BioGRID) [PMID 27173435, 28514442, 33961781]; IFT52 (IntAct/BioGRID) [PMID 27173435, 28514442, 33961781]; IFT56 (IntAct/BioGRID) [PMID 27173435, 28514442, 33961781, 35831314]; IFT57 (IntAct/BioGRID) [PMID 26186194, 27173435, 28514442, 33961781].
IFT70B interacts with IFT70A (IntAct/BioGRID) [PMID 27173435, 33961781]; IFT74 (IntAct/BioGRID) [PMID 27173435, 28514442, 33961781, 35831314]; IFT80 (IntAct/BioGRID) [PMID 27173435, 28514442, 33961781]; IFT81 (IntAct/BioGRID) [PMID 27173435, 28514442, 33961781]; IFT88 (IntAct/BioGRID) [PMID 27173435, 28514442, 33961781]; INVS (IntAct) [PMID 21602787]; LNPK (IntAct/BioGRID) [PMID 27173435]; LPCAT3 (IntAct/BioGRID) [PMID 27173435]; MPC2 (IntAct/BioGRID) [PMID 27173435]; NAT14 (IntAct/BioGRID) [PMID 27173435]; OXA1L (IntAct/BioGRID) [PMID 27173435]; PIP4P1 (IntAct/BioGRID) [PMID 27173435]; PIP4P2 (IntAct/BioGRID) [PMID 27173435]; PRKAR2B (BioGRID) [PMID 33961781]; PXMP2 (IntAct/BioGRID) [PMID 27173435]; RAB10 (IntAct/BioGRID) [PMID 27173435]; RHBDD2 (IntAct/BioGRID) [PMID 27173435]; SCAMP3 (IntAct/BioGRID) [PMID 27173435]; SCD (IntAct/BioGRID) [PMID 27173435]; SLC35F6 (IntAct/BioGRID) [PMID 27173435]; SLC7A11 (IntAct/BioGRID) [PMID 27173435]; STIL (BioGRID) [PMID 33961781]; TEDC1 (BioGRID) [PMID 33961781]; THEM6 (IntAct/BioGRID) [PMID 27173435]; TIMM17B (IntAct/BioGRID) [PMID 27173435].
IFT70B interacts with TM9SF2 (IntAct/BioGRID) [PMID 27173435]; TMEM41B (IntAct/BioGRID) [PMID 27173435]; TRAF3IP1 (IntAct/BioGRID) [PMID 27173435, 28514442, 33961781]; UBAC2 (IntAct/BioGRID) [PMID 27173435]; UBXN10 (BioGRID) [PMID 26389662]; UTRN (IntAct/BioGRID) [PMID 28514442]; WASHC4 (BioGRID) [PMID 35831314].
IFT70B is in a complex with CLUAP1 (IntAct) [PMID 14681455, 22118932, 23945166, 26498262, 26980730, 29272450]; IFT172 (IntAct/CORUM) [PMID 14681455, 22118932, 23945166, 26498262, 26980730, 29272450]; IFT20 (IntAct/CORUM) [PMID 14681455, 22118932, 23945166, 26498262, 26980730, 29272450]; IFT22 (IntAct/CORUM) [PMID 14681455, 22118932, 23945166, 26498262, 26980730, 29272450]; IFT25 (IntAct/CORUM) [PMID 14681455, 22118932, 23945166, 26498262, 26980730, 29272450]; IFT27 (IntAct/CORUM) [PMID 14681455, 22118932, 23945166, 26498262, 26980730, 29272450]; IFT46 (IntAct/CORUM) [PMID 14681455, 22118932, 23945166, 26498262, 26980730, 29272450]; IFT52 (IntAct/CORUM) [PMID 14681455, 22118932, 23945166, 26498262, 26980730, 29272450]; IFT56 (IntAct/CORUM) [PMID 14681455, 22118932, 23945166, 26498262, 26980730, 29272450]; IFT57 (IntAct/CORUM) [PMID 14681455, 22118932, 23945166, 26498262, 26980730, 29272450]; IFT74 (IntAct/CORUM) [PMID 14681455, 22118932, 23945166, 26498262, 26980730, 29272450]; IFT80 (IntAct/CORUM) [PMID 14681455, 22118932, 23945166, 26498262, 26980730, 29272450]; IFT81 (IntAct/CORUM) [PMID 14681455, 22118932, 23945166, 26498262, 26980730, 29272450]; IFT88 (IntAct/CORUM) [PMID 14681455, 22118932, 23945166, 26498262, 26980730, 29272450]; TRAF3IP1 (IntAct/CORUM) [PMID 14681455, 22118932, 23945166, 26498262, 26980730, 29272450].